Pinus koraiensis: curated Gene Ontology annotations
Source: UniProt-GOA
Evidence codes: IC inferred by curator; IDA direct assay; IEP expression pattern

copper ion binding (molecular function, GO:0005507)
- V9VGU0 (Vicilin Pin k 2.0101): enables, IDA PMID:24328105

nutrient reservoir activity (molecular function, GO:0045735)
- V9VGU0: enables, IC PMID:18084088; enables, IC PMID:18690685

protein homotrimerization (biological process, GO:0070207)
- V9VGU0: involved in, IDA PMID:24328105; involved in, IDA PMID:29195881

seed development (biological process, GO:0048316)
- V9VGU0: involved in, IEP PMID:18084088; involved in, IEP PMID:18690685

seed maturation (biological process, GO:0010431)
- V9VGU0: involved in, IC PMID:18084088; involved in, IC PMID:18690685
